Gene list: TG(18:1(11Z)/20:3n6/22:6(4Z,7Z,10Z,13Z,16Z,19Z))
Species: Homo sapiens
Database: Harmonizome dataset HMDB Metabolites of Enzymes
Link: http://www.hmdb.ca/metabolites/HMDB49469
Set type: metabolite
Association: protein-metabolite associations by manual literature curation
Measurement: association by literature curation

Genes (34):
APOA5, PNLIPRP1, PLB1, CES1, CEL, CETP, MTTP, APOA1, PNPLA4, APOA4, PNLIP, PNPLA3, DGAT2, LIPA, APOE, LIPE, MGLL, APOC3, LIPF, MOGAT1, APOB, CPT1A, MOGAT3, LPL, SLC27A1,
P4HB, CPT2, CPT1B, DGAT1, MOGAT2, CD36, PNLIPRP2, LIPG, LIPC
